Organism: Arabidopsis thaliana
Source: Gene Ontology annotations
Aspect: molecular function
Evidence codes: IBA biological aspect of ancestor; IDA direct assay; IEA electronic annotation

Genes annotated directly (1):
- ISPD (Nucleotide-diphospho-sugar transferases superfamily protein): enables, IDA PMID:10841550; IEA; IBA

GO term: 2-C-methyl-D-erythritol 4-phosphate cytidylyltransferase activity
Catalysis of the reaction: 2-C-methyl-D-erythritol 4-phosphate + CTP = 4-CDP-2-C-methyl-D-erythritol + diphosphate.
Identifier: GO:0050518
Synonyms: 4-diphosphocytidyl-2C-methyl-D-erythritol synthase activity; CTP:2-C-methyl-D-erythritol 4-phosphate cytidylyltransferase activity; MEP cytidylyltransferase activity
Parent terms: is a cytidylyltransferase activity
